Organism: Homo sapiens
Source: miEAA, miRWalk GO mature

microRNAs (4):
hsa-miR-186-5p, hsa-miR-320b, hsa-miR-484, hsa-miR-335-5p

microRNA set: GO0006308 dna catabolic process
